Organism: Mus musculus
Source: MSigDB 2026.2.Mm, GO biological process

Members (16):
Brca1 Cdk12 Cnot1 Cnot2 Cnot3 Cnot9 Cyp7b1 Isl1 Kank2 Lbh Phb2 Strn3 Trp63 Vps11 Vps18 Zfp366

Set: GOBP_NEGATIVE_REGULATION_OF_INTRACELLULAR_ESTROGEN_RECEPTOR_SIGNALING_PATHWAY
negative regulation of intracellular estrogen receptor signaling pathway
Exact source: GO:0033147
